phosphocreatine
Homo sapiens, DSigDB

Evidence: text mining of abstracts

Genes named with it (17):
- APRT (adenine phosphoribosyltransferase): PMID 20976067, 23114964, 23720772, 21046138, 20308252, 21436760
- ATP1B1 (ATPase Na+/K+ transporting subunit beta 1): PMID 22459438, 21426302, 20478976, 20478976, 24228848, 20479996
- ATP8A2 (ATPase phospholipid transporting 8A2): PMID 23995672, 20445106, 20174637, 21307358, 22354667, 21553504
- BTK (Bruton tyrosine kinase): PMID 20796169, 21769499, 20682460, 20682460, 20682460, 23129796
- CASP3 (caspase 3): PMID 23113294, 22728821, 22505804, 23872193, 23872193
- CYCS (cytochrome c, somatic): PMID 23525412, 22457744, 23872193, 23171474, 23562790
- CYREN (cell cycle regulator of NHEJ): PMID 23023624, 20574964, 23278630, 24953438, 24136110, 22161858
- DHFR (dihydrofolate reductase): PMID 21364119, 23737207, 21241457, 21241457, 22123819, 24200581
- HK1 (hexokinase 1): PMID 21190724, 23280606, 22511463, 21124007, 22626528
- INS (insulin): PMID 21555852, 22586589, 21307136, 23500391, 23816921, 20442322
- ITLN1 (intelectin 1): PMID 21364119, 21296049, 23630499, 20096261, 22915766
- LDHA (lactate dehydrogenase A): PMID 22433401, 23114287, 24062779, 20569423, 23152220, 23986406
- MTG1 (mitochondrial ribosome associated GTPase 1): PMID 20806410, 22906069, 21878522, 23321384, 24705537
- PRCP (prolylcarboxypeptidase): PMID 21390528, 21816155, 21722623, 23630499, 22272134, 20096261
- SLC25A20 (solute carrier family 25 member 20): PMID 20848921, 25020826, 22054214, 24122005, 20308252
- SLC6A8 (solute carrier family 6 member 8): PMID 22644605, 21190724, 21190923, 20462973, 21352605, 22644604
- WDTC1 (WD and tetratricopeptide repeats 1): PMID 24669985, 20661873, 20596842, 23582030, 23625835, 20963767
